ammonium ion binding (GO:0070405)
Danio rerio, FishEnrichr library GO Molecular Function 2018

Set type: genes annotated to a Gene Ontology molecular function

Genes (10):
- drd4-rs (dopamine receptor D4 related sequence)
- drd3 (dopamine receptor D3)
- drd1b (dopamine receptor D1b)
- LOC563567 (D(1)-like dopamine receptor)
- slc5a7a (solute carrier family 5 member 7a)
- drd4a (dopamine receptor D4a)
- LOC799259 (high-affinity choline transporter 1)
- drd6b (dopamine receptor D6b)
- drd1a (dopamine receptor D1a)
- drd7 (dopamine receptor D7)
